Relations of Homo sapiens ACAA2 in curated interaction databases, through Pathway Commons

ACAA2 interacts with AARS2 (BioGRID) [PMID 33961781]; ACAA1 (BioGRID) [PMID 31536960]; ACAD10 (BioGRID) [PMID 33961781]; ACADM (BioGRID) [PMID 31536960]; ACAT1 (BioGRID) [PMID 22939629, 26344197, 31536960]; ACO2 (BioGRID) [PMID 22939629]; ACOT1 (BioGRID) [PMID 31536960]; ACSF2 (BioGRID) [PMID 33961781]; ACSF3 (BioGRID) [PMID 33961781]; AK2 (BioGRID) [PMID 26344197, 31536960]; AK3 (BioGRID) [PMID 31536960]; ALDH9A1 (BioGRID) [PMID 31536960]; ALDOA (BioGRID) [PMID 26344197]; APP (BioGRID) [PMID 21832049]; ARMC6 (IntAct/BioGRID) [PMID 26496610]; ATF6 (BioGRID) [PMID 31536960]; ATP1B1 (BioGRID) [PMID 26344197]; ATP1B3 (BioGRID) [PMID 26344197]; BCAT1 (BioGRID) [PMID 31536960]; BCKDHA (BioGRID) [PMID 33961781]; BCL2L14 (IntAct/BioGRID) [PMID 30833792]; BTF3 (BioGRID) [PMID 33644029]; C9orf78 (BioGRID) [PMID 35241646]; CDC34 (BioGRID) [PMID 29564676]; CDK1 (BioGRID) [PMID 24981860].
ACAA2 interacts with CDK18 (IntAct/BioGRID) [PMID 32707033]; CFL1 (BioGRID) [PMID 26344197, 31536960]; CFTR (IntAct) [PMID 36012204]; CHAT (BioGRID) [PMID 26344197]; CIAO1 (IntAct/BioGRID) [PMID 24981860]; CIAO2A (BioGRID) [PMID 24981860]; CIAO2B (BioGRID) [PMID 24981860]; CIT (BioGRID) [PMID 31586073]; CLIP1 (BioGRID) [PMID 35271311]; CLPP (BioGRID) [PMID 31056398, 32628020]; CPS1 (BioGRID) [PMID 33961781]; CRAT (BioGRID) [PMID 33961781]; CSRP1 (BioGRID) [PMID 26344197]; CYP24A1 (BioGRID) [PMID 33961781]; DARS2 (BioGRID) [PMID 33961781]; DBT (BioGRID) [PMID 33961781]; ECHS1 (BioGRID) [PMID 31536960]; ENO1 (BioGRID) [PMID 26344197]; EPHX2 (BioGRID) [PMID 31536960]; ERCC3 (BioGRID) [PMID 33961781]; EWSR1 (BioGRID) [PMID 26344197]; EXD2 (BioGRID) [PMID 32877691]; EZR (BioGRID) [PMID 26344197]; FAHD2A (BioGRID) [PMID 31536960]; FASTKD3 (IntAct) [PMID 20869947].
ACAA2 interacts with FDPS (BioGRID) [PMID 31536960]; FH (BioGRID) [PMID 31536960]; FKBP2 (BioGRID) [PMID 26344197]; FPGS (BioGRID) [PMID 33961781]; GLS (BioGRID) [PMID 33961781]; GPX1 (BioGRID) [PMID 31536960]; H2AZ1 (BioGRID) [PMID 22863883]; HADH (BioGRID) [PMID 31536960]; HARS2 (BioGRID) [PMID 33961781]; HDAC6 (BioGRID) [PMID 35676659]; HIBADH (BioGRID) [PMID 31536960]; HMOX2 (BioGRID) [PMID 31536960]; HNF4A (BIND) [PMID 14988562]; HNRNPA1 (BioGRID) [PMID 26344197]; HNRNPA2B1 (BioGRID) [PMID 26344197]; HSCB (IntAct/BioGRID) [PMID 28380382]; HSD17B10 (BioGRID) [PMID 26344197]; HSPB2 (IntAct/BioGRID) [PMID 26465331]; HSPD1 (IntAct/BioGRID) [PMID 29568061]; IDH2 (BioGRID) [PMID 31536960]; IMPDH2 (BioGRID) [PMID 31536960]; ISOC2 (BioGRID) [PMID 31536960]; ISYNA1 (BioGRID) [PMID 26344197]; IVD (BioGRID) [PMID 31536960]; LAMTOR5 (IntAct/BioGRID) [PMID 23414517].
ACAA2 interacts with LARS2 (IntAct/BioGRID) [PMID 28514442, 33961781]; LDHA (BioGRID) [PMID 31536960]; LGALS3 (BioGRID) [PMID 31536960]; MAPT (IntAct) [PMID 35063084]; MCCC1 (BioGRID) [PMID 33961781]; MDH2 (BioGRID) [PMID 31536960]; MGME1 (BioGRID) [PMID 33961781]; MGST3 (IntAct) [PMID 29568061]; MRM1 (BioGRID) [PMID 29568061]; MSN (BioGRID) [PMID 26344197]; MSRB2 (BioGRID) [PMID 31536960]; MTIF2 (BioGRID) [PMID 26186194]; MVK (BioGRID) [PMID 33961781]; MYC (BioGRID) [PMID 29467282]; MYLK2 (IntAct/BioGRID) [PMID 32707033]; NARS2 (BioGRID) [PMID 33961781]; NIT2 (BioGRID) [PMID 31536960]; NPEPPS (BioGRID) [PMID 31536960]; NT5C3A (IntAct/BioGRID) [PMID 30833792]; NTRK1 (BioGRID) [PMID 25921289]; P4HB (BioGRID) [PMID 22863883]; PAFAH1B1 (BioGRID) [PMID 24981860, 37689310]; PARK7 (BioGRID) [PMID 31536960]; PCBP3 (BioGRID) [PMID 35831314]; PCP4 (BioGRID) [PMID 33961781].
ACAA2 interacts with PDK1 (IntAct/BioGRID) [PMID 29568061]; PFN1 (BioGRID) [PMID 22939629]; PGD (BioGRID) [PMID 26344197, 31536960, 35831314]; PGK1 (BioGRID) [PMID 26344197]; PINK1 (BioGRID) [PMID 33961781]; PJA2 (BioGRID) [PMID 35918402]; PKM (BioGRID) [PMID 31536960]; PLEKHA4 (BioGRID) [PMID 31091453]; POFUT1 (BioGRID) [PMID 26344197]; POLG (BioGRID) [PMID 33961781]; PPIA (BioGRID) [PMID 31536960]; PPOX (BioGRID) [PMID 33961781]; PRDX1 (BioGRID) [PMID 22939629]; PRDX5 (BioGRID) [PMID 31536960]; PREPL (IntAct/BioGRID) [PMID 26186194, 28514442, 33961781]; PRKN (BioGRID) [PMID 35256949, 35509820]; PUS1 (BioGRID) [PMID 33961781]; RDX (BioGRID) [PMID 26344197]; RIOK1 (BioGRID) [PMID 21081503]; RMC1 (IntAct/BioGRID) [PMID 33144569]; RTN4 (BioGRID) [PMID 22939629]; SARAF (BioGRID) [PMID 33961781]; SCP2 (BioGRID) [PMID 31536960]; SF3B4 (BioGRID) [PMID 22939629]; SGTA (BioGRID) [PMID 22863883].
ACAA2 interacts with SH3PXD2B (BioGRID) [PMID 26344197]; SNRPA (BioGRID) [PMID 34133714]; SOD2 (BioGRID) [PMID 31536960]; SPARC (BioGRID) [PMID 31536960]; SSBP1 (BioGRID) [PMID 31536960]; TAF15 (BioGRID) [PMID 26344197]; TAGLN (BioGRID) [PMID 26344197]; TAGLN2 (BioGRID) [PMID 26344197]; TAX1BP3 (BioGRID) [PMID 22939629]; TERT (BioGRID) [PMID 23741361]; TES (BioGRID) [PMID 28378594]; TIAL1 (BioGRID) [PMID 22939629]; TKT (BioGRID) [PMID 26344197]; TLE2 (BioGRID) [PMID 37689310]; TMEM65 (BioGRID) [PMID 22939629]; TMEM70 (BioGRID) [PMID 33961781]; TMLHE (BioGRID) [PMID 33961781]; TNFRSF10A (IntAct/BioGRID) [PMID 30833792]; TNIP2 (BioGRID) [PMID 27609421]; TOMM40 (BioGRID) [PMID 22939629]; TP53BP1 (BioGRID) [PMID 22939629]; TRIM28 (BioGRID) [PMID 29955894]; TRIM67 (BioGRID) [PMID 36215168]; TRMT61B (IntAct/BioGRID) [PMID 26186194, 29568061, 33961781]; UCHL3 (BioGRID) [PMID 26344197, 30559450].
ACAA2 interacts with UGT2B7 (IntAct) [PMID 24366439]; UPK1A (BioGRID) [PMID 33961781]; UQCRFS1 (BioGRID) [PMID 24981860, 33961781]; USP8 (BioGRID) [PMID 26344197]; VAMP2 (BioGRID) [PMID 22939629]; VDAC1 (BioGRID) [PMID 22939629]; VDAC2 (BioGRID) [PMID 22939629]; WDR76 (BioGRID) [PMID 31353912]; WIPI1 (BioGRID) [PMID 33499712]; YARS2 (BioGRID) [PMID 33961781]; YWHAG (BioGRID) [PMID 31536960]; ZDHHC5 (IntAct) [PMID 31402609]; ZFR (BioGRID) [PMID 22939629]; ZFYVE1 (BioGRID) [PMID 33499712]; ZRANB1 (BioGRID) [PMID 35944360].